Disease: Opsoclonus-Myoclonus Syndrome
Species: Homo sapiens
Database: Rat Genome Database disease ontology annotations
Description: A neurological condition that is characterized by uncontrolled rapid irregular movements of the eye (OPSOCLONUS) and the muscle (MYOCLONUS) causing unsteady, trembling gait. It is also known as dancing eyes-dancing feet syndrome and is often associated with neoplasms, viral infections, or autoimmune disorders involving the nervous system.
Identifier: DOID:9001087
Synonyms: Dancing Eyes Dancing Feet Syndrome; Infants Myoclonic Encephalopathies; Infants Myoclonic Encephalopathy; Kinsbourne Syndrome; Myoclonic Encephalopathy of Infants; Opsoclonus Myoclonus
Parent terms: is a ocular motility disease; is a syndrome; is a Nervous System Paraneoplastic Syndromes; is a Myoclonus
Evidence codes: EXP inferred from experiment; IAGP association of genotype and phenotype

Genes annotated directly (2):
- POMC (proopiomelanocortin): EXP from CTD PMID:1318289
- SCNN1B (sodium channel epithelial 1 subunit beta): IAGP from ClinVar
